regulation of non-canonical NF-kappaB signal transduction
Xenopus tropicalis, Gene Ontology annotations

Any process that modulates the frequency, rate or extent of the non-canonical NF-kappaB signaling cascade.

Identifier: GO:1901222
Synonyms: regulation of NIK/NF-kappaB cascade; regulation of NIK/NF-kappaB signaling; regulation of non-canonical NF-KB signaling; regulation of noncanonical NF-kappaB signaling; regulation of noncanonical nuclear factor kappaB (NF-kappaB) pathway
Parent terms: is a regulation of intracellular signal transduction
Regulates: regulates non-canonical NF-kappaB signal transduction
Child terms with annotated genes: negative regulation of non-canonical NF-kappaB signal transduction (1); positive regulation of non-canonical NF-kappaB signal transduction (3)
Aspect: biological process
Evidence codes: IBA biological aspect of ancestor; IEA electronic annotation

Genes annotated directly (5):
- akip1 (A-kinase interacting protein 1): acts upstream of or within, IEA
- eda (ectodysplasin A): acts upstream of or within, IEA
- LOC100498424 (serine/threonine-protein phosphatase 6 regulatory ankyrin repeat subunit B): involved in, IBA
- ptpn22 (protein tyrosine phosphatase non-receptor type 22): involved in, IBA
- rassf2 (Ras association domain family member 2): involved in, IBA

Further genes annotated to more specific terms (4):
- mkrn2 (makorin ring finger protein 2)
- c1qtnf4 (C1q and TNF related 4)
- sash1 (SAM and SH3 domain containing 1)
- lrrc19 (leucine rich repeat containing 19)
